Relations of Homo sapiens PRDM13 in curated interaction databases, through Pathway Commons

PRDM13 interacts with EIF4B (IntAct/BioGRID) [PMID 24981860]; H1-2 (IntAct/BioGRID) [PMID 24981860]; H2AC4 (IntAct/BioGRID) [PMID 24981860]; H2AC8 (IntAct/BioGRID) [PMID 24981860]; H2BC12 (IntAct/BioGRID) [PMID 24981860]; H4C1 (IntAct/BioGRID) [PMID 24981860]; H4C11 (IntAct/BioGRID) [PMID 24981860]; H4C12 (IntAct/BioGRID) [PMID 24981860]; H4C13 (IntAct/BioGRID) [PMID 24981860]; H4C14 (IntAct/BioGRID) [PMID 24981860]; H4C15 (IntAct/BioGRID) [PMID 24981860]; H4C16 (IntAct/BioGRID) [PMID 24981860]; H4C2 (IntAct/BioGRID) [PMID 24981860]; H4C3 (IntAct/BioGRID) [PMID 24981860]; H4C4 (IntAct/BioGRID) [PMID 24981860]; H4C5 (IntAct/BioGRID) [PMID 24981860]; H4C6 (IntAct/BioGRID) [PMID 24981860]; H4C8 (IntAct/BioGRID) [PMID 24981860]; H4C9 (IntAct/BioGRID) [PMID 24981860]; HNRNPDL (IntAct/BioGRID) [PMID 30021884]; KDM5B (BioGRID) [PMID 19336002]; PPM1B (IntAct/BioGRID) [PMID 24981860]; RNF123 (BioGRID) [PMID 29676528]; TUBA1B (IntAct/BioGRID) [PMID 24981860].